# Kidney diseases

Organism: Rattus norvegicus
Source: miEAA, MNDR mature

microRNAs (2):
- rno-miR-21-5p
- rno-miR-214-3p
